Regulator: TLE2 (TLE family member 2, transcriptional corepressor)
Species: Homo sapiens
Database: RegNetwork

Targets (6):
TLE1, RUNX1, UTY, PRDM1, H3-3A, HMGB1
